Gene-disease associations from all sources, text mining included, DisGeNET
Organism: Homo sapiens

Epilepsy, Familial Mesial Temporal Lobe: SCN2A, DEPDC5
Epilepsy, Nocturnal Frontal Lobe, Type 1: CHRNA4
Epilepsy, Nocturnal Frontal Lobe, Type 3: CHRNB2, CHRNA4
Epilepsy, Nocturnal Frontal Lobe, Type 4: CHRNA2, CHRNA4, CHRNB2
Epilepsy, Opercular: CHRNA4, CHRNB2, SLC4A10, KCNT1
Epilepsy, Orbito-Frontal: CHRNA4, CHRNB2, SLC4A10, KCNT1
Epilepsy, Partial, Motor: SMS, ATXN10, TBC1D24
Epilepsy, Reflex: ABAT, KCNJ10, SCN1A
Epilepsy, Simple Partial: KCNT1
Epilepsy, Supplementary Motor: CHRNA4, CHRNB2, SLC4A10, KCNT1
Epilepsy, Symptomatic, Partial Complex: SCN3A
Epilepsy, Tonic: CACNB4, CHRNA7, SCN1A, JRK
Epilepsy, X-Linked, with Variable Learning Disabilities and Behavior Disorders: SYN1
Epilepsy, rolandic with paroxysmal exercise-induced dystonia and writer's cramp: TBC1D24
Epileptic Encephalopathy, Early Infantile, 4: STXBP1
Epileptic encephalopathy with global cerebral demyelination: SLC25A12
Epimacular membrane: CALCR
Epiphyseal Dysplasia, Multiple, with Myopathy: COL9A3
Epiphyseal Dysplasia, Multiple, with Myopia and Conductive Deafness: COL2A1
Epiphyseal deformities of tubular bones: GALNS, GLB1
Epiphyseal dysplasia, multiple, 1: COMP
Epiphyseal dysplasia, multiple, 2: COL9A2
Epiphyseal stippling of the humerus: FLNB
Epiphyses, Slipped: AHSG, SEPTIN9
Epiphysitis: VEGFA
Episodic Ataxia, Type 7: CACNA1A, KCNA1
Episodic Kinesigenic Dyskinesia 2: EKD2, SLC9A5
Episodic ammonia intoxication: ASL, ASS1, CPS1, OTC
Episodic ataxia with slurred speech: UBR4
Episodic generalized hypotonia: ATP1A3
Episodic hemiplegia: ATP1A2, PNKD
Episodic hemolytic anemia: ABCB6, PIGT, ABCG5, ABCG8
Episodic hypokalemia: CACNA1S, GABRA3, SCN4A, KCNE3, KCNJ18
Episodic hypoventilation: MECP2
Episodic ketoacidosis: ACAT1, CYC1, OXCT1, SHOX
Episodic metabolic acidosis: ACADS, ATP5F1D, CTNS, MCCC1, TANGO2
Episodic peripheral neuropathy: FAH
Episodic quadriplegia: ATP1A2, ATP1A3
Episodic tension-type headache: COMT
Episodic upper airway obstruction: F12
